# Metastatic urothelial carcinoma

Organism: Homo sapiens
Source: DisGeNET, all sources
Class: Neoplastic Process

Score 0.1 to 0.3 (1):
CD274

Score below 0.1, mostly text-mined (27):
- PDCD1 (programmed cell death 1)
- EGFR (epidermal growth factor receptor)
- FGFR3 (fibroblast growth factor receptor 3)
- SMUG1 (single-strand-selective monofunctional uracil-DNA glycosylase 1)
- NECTIN4 (nectin cell adhesion molecule 4)
- ABO (ABO, alpha 1-3-N-acetylgalactosaminyltransferase and alpha 1-3-galactosyltransferase)
- AKT1 (AKT serine/threonine kinase 1)
- AR (androgen receptor)
- ERBB2 (erb-b2 receptor tyrosine kinase 2)
- FGFR1 (fibroblast growth factor receptor 1)
- FOLH1 (folate hydrolase 1)
- GATA3 (GATA binding protein 3)
- HSPB1 (heat shock protein family B (small) member 1)
- HSPB2 (heat shock protein family B (small) member 2)
- IDO1 (indoleamine 2,3-dioxygenase 1)
- NF2 (NF2, moesin-ezrin-radixin like (MERLIN) tumor suppressor)
- THBD (thrombomodulin)
- TP53 (tumor protein p53)
- VEGFA (vascular endothelial growth factor A)
- NR1I2 (nuclear receptor subfamily 1 group I member 2)
- HSPB3 (heat shock protein family B (small) member 3)
- JTB (jumping translocation breakpoint)
- MAPK8IP2 (mitogen-activated protein kinase 8 interacting protein 2)
- TEX10 (testis expressed 10)
- WDR18 (WD repeat domain 18)
- AZIN2 (antizyme inhibitor 2)
- GADL1 (GAD like acidic amino acid decarboxylase 1)

UMLS: C4288754
